Organism: Mus musculus
Source: Alliance of Genome Resources disease annotations
Evidence codes: IEA electronic annotation

Associated genes (1):
- Fgf9 (fibroblast growth factor 9): implicated via orthology, IEA based on FGF9 (Hsa)

Disease: multiple synostoses syndrome 3
A multiple synostoses syndrome that is characterized by multiple joint fusions, usually commencing in the hands, conductive deafness, and characteristic facial features, including a broad, tubular-shaped nose and a thin upper vermilion and that has material basis in heterozygous mutation in the FGF9 gene on chromosome 13q12.
Identifier: DOID:0081319
Synonyms: FGF9-RELATED CONDITION; SYNS3
Parent terms: is a multiple synostoses syndrome
